GO term: positive regulation of high-density lipoprotein particle assembly
Species: Mus musculus
Database: Gene Ontology annotations
Description: Any process that increases the frequency, rate, or extent of high-density lipoprotein particle assembly. High-density lipoprotein particle assembly is the aggregation and arrangement of proteins and lipids to form a high-density lipoprotein particle.
Identifier: GO:0090108
Parent terms: is a positive regulation of protein-containing complex assembly; is a positive regulation of multicellular organismal process; is a regulation of high-density lipoprotein particle assembly
Regulates: positively regulates high-density lipoprotein particle assembly
Aspect: biological process
Evidence codes: IDA direct assay; IMP mutant phenotype

Genes annotated directly (2):
- Abca1 (ATP-binding cassette, sub-family A member 1): involved in, IMP PMID:22179027
- Nr1h2 (nuclear receptor subfamily 1, group H, member 2): involved in, IDA PMID:16825483; IDA PMID:17657314
